Transcription factor: SP100 (SP100 nuclear body protein)
Species: Homo sapiens
Database: TFLink, small- and large-scale evidence

Targets (1):
- ETS1 (ETS proto-oncogene 1, transcription factor)
